Organism: Drosophila melanogaster
Source: Alliance of Genome Resources curated wild-type expression

Genes expressed here (1):
- Or59b (Odorant receptor 59b): (adult stage, in situ reporter) PMID:24334704; (adult stage, in situ reporter) PMID:16139208

Structure: antennal lobe glomerulus DM4
Dorso-medial glomerulus of the adult antennal lobe. It lies immediately ventral to glomerulus DM1 in the posterior most strata of the antennal lobe.
Identifier: FBbt:00003976
Synonyms: antennal glomerulus DM4
Parent terms: is a adult olfactory antennal lobe glomerulus
